DrugBank Drug Targets
Organism: Homo sapiens
Source: Harmonizome
Sets of proteins targeted by drugs by manual literature curation

Thiodigalactoside: LGALS1, NCAN
N-(3,5-dibromo-4-hydroxyphenyl)benzamide: TTR
Vapreotide: SSTR2, SSTR5, TACR1
N-(2,3,4,5,6-Pentaflouro-Benzyl)-4-Sulfamoyl-Benzamide: CA2
4-{4-[4-(3-AMINOPROPOXY)PHENYL]-1H-PYRAZOL-5-YL}-6-CHLOROBENZENE-1,3-DIOL: HSP90AB1
Rivaroxaban: CYP2J2, F10
Cefotiam: SLC22A6
Nialamide: COMT, MAOA, MAOB
NM100060: SQLE
4,4'-DIPYRIDYL DISULFIDE: CYP2A6
L-Homoarginine: NOS3
  An L-lysine derivative that is the L-enantiomer of homoarginine. (Chemical Entities of Biological Interest Ontology, CHEBI_27747)
Phenylalanylmethane: CMA1
Hymenialdisine: CDK1, CDK5
SOT-107: GLIPR1
Vigabatrin: ABAT, GABBR1, SLC36A1
Ado-P-Ch2-P-Ps-Ado: FHIT
Glycopyrrolate: CHRM1, CHRM2, CHRM3
Capromab: FOLH1
TLK-199: GSTP1
GIBBERELLIN A3: AADACL2
  A C19-gibberellin that is a pentacyclic diterpenoid responsible for promoting growth and elongation of cells in plants. (Chemical Entities of Biological Interest Ontology, CHEBI_28833)
Labetalol: ADRA1A, ADRA1B, ADRA1D, ADRB1, ADRB2, CYP2D6
  A secondary amino compound formally derived from ammonia by replacing two of the hydrogens by 2-(3-carbamoyl-4-hydroxyphenyl)-2-hydroxyethyl and 4-phenylbutan-2-yl groups. It is an adrenergic antagonist used to treat high blood pressure. (Chemical Entities of Biological Interest Ontology, CHEBI_6343)
Balanol: PRKACA
Octreotide: MPO, SSTR1, SSTR2, SSTR5
  A homodetic cyclic peptide that has formula C49H66N10O10S2. (Chemical Entities of Biological Interest Ontology, CHEBI_7726)
CAT-213: CCL11
Iodo-Willardiine: GRIA2
Cilansetron: HTR3A
HESPERIDIN: AURKB
  A disaccharide derivative that consists of hesperetin substituted by a 6-O-(alpha-L-rhamnopyranosyl)-beta-D-glucopyranosyl moiety at position 7 via a glycosidic linkage. (Chemical Entities of Biological Interest Ontology, CHEBI_28775)
(1S)-1,2,3,4-TETRAHYDRO-BENZO[C]PHENANTHRENE-2,3,4-TRIOL: POLB
3r-Hydroxydecanoyl-Coa: HSD17B4
Terbinafine: CYP11A1, CYP19A1, CYP2C8, PTGS1, SQLE
